Disease: chromosome 5q deletion syndrome
Species: Caenorhabditis elegans
Database: Alliance of Genome Resources disease annotations
Description: A chromosomal deletion syndrome characterized by severe macrocytic anemia erythroid hypoplasia in the bone marrow, hypolobated micromegakaryocytes and that has material basis in somatic deletion of 1 allele of the RPS14, MIR145, MIR146A and/or DDX41 genes on chromosome 5q.
Identifier: DOID:0090016
Synonyms: 5q deletion syndrome; 5q- syndrome; 5q- syndrome, refractory macrocytic anemia due to 5q deletion; MYELODYSPLASTIC SYNDROME ASSOCIATED WITH ISOLATED DEL(5Q); myelodysplastic syndrome associated with isolated del(5q) chromosome abnormality
Parent terms: is a chromosomal deletion syndrome; is a macrocytic anemia
Evidence codes: IEA electronic annotation

Associated genes (1):
- rps-14 (Small ribosomal subunit protein uS11): implicated via orthology, IEA based on RPS14 (Hsa), rps14 (Dre)
